Organism: Homo sapiens
Source: Enrichr library Rare Diseases GeneRIF ARCHS4 Predictions
Set type: genes associated with a disease
Resource: https://www.ncbi.nlm.nih.gov/gene/about-generif

Genes (200):
SF1, ACIN1, CTDSP2, LAMB2, EHBP1L1, EHD2, ANAPC2, EMILIN1, PXN, NBEAL2, SRRM2, KDM2A, SH3BP5L, KHNYN, CRTC2, PHRF1, MYH9, SLC12A4, ELF4, PTPN23, ABHD17A, TRAPPC14, AP5Z1, CAPN15, MEF2D,
SIN3B, FKBP10, GAK, RXRA, SZRD1, MYADM, CSNK1G2, FLNA, REXO1, JUND, PKD1P1, POFUT2, EFEMP2, MOGS, USF2, PKN1, MGRN1, CITED2, PRKACA, LRP1, U2AF2, ARHGEF2, FURIN, SDF4, MLLT6,
AKT1S1, SMTN, MCL1, MINK1, COL6A1, LRP10, KLF2, SLC9A1, ADGRA2, MGAT4B, SEC61A1, MXD4, PNPLA6, CCN1, SEC16A, BCL9L, PGAP6, ISY1-RAB43, HNRNPUL1, CLASRP, PRRC2A, RPS6KA4, WDR1, OGFR, SBNO2,
MRC2, MGAT1, PLXNB2, CHD3, PPP1R18, INTS1, SCARF2, LMF2, NUMA1, KMT2B, SNRNP70, ERGIC1, TNRC18, NPEPL1, DNM2, CENPB, TAOK2, SUN2, CAPNS1, ANKRD52, CHPF2, SGSH, COL6A2, PPP1R9B, LRCH4,
FBRS, PPP1R12C, KDM5C, TBC1D9B, MYO9B, MYO1C, CD248, FOSL2, MXRA8, MED15, SUPT6H, NCOR2, NDST1, DCAF15, TMEM259, GNAI2, VASP, ZSWIM8, SMARCD2, GRK2, ARHGEF17, INPPL1, RAB35, ZNF316, TRIM8,
ANXA11, PRKCSH, TIMP2, NUCB1, LENG8, RHOB, NIBAN2, HDLBP, ATXN2L, CIC, MVP, GAA, APH1A, ZNF865, SBF1, PCOLCE, MAP3K11, PPP6R1, MAPKAPK2, PDGFRB, ZC3H7B, LMNA, DVL3, VASN, PCNX3,
SRCAP, SYDE1, MLLT1, RUSF1, EML3, SLC4A2, TFE3, AKT1, KLF16, TMEM127, SKI, PRR12, COL6A3, SLC38A10, CTDSP1, INF2, ACTN4, TCIRG1, MAFK, SCAF1, SEPTIN9, GRINA, WDR81, TYK2, RARA,
TLN1, RAI1, SYMPK, ERF, TBC1D2B, ABCC1, PACS1, MAN2C1, LASP1, ACTN1, RRBP1, WDTC1, HDAC7, ZYX, SART1, RP11-958N24.1, ARHGEF1, GNB2, ARFGAP1, ADAMTS1, ARAP1, RAB5C, PIEZO1, CLCN7, UPF1

Set: Ulnar-mammary syndrome
